Ceroid lipofuscinosis neuronal 5
Homo sapiens, Enrichr library Rare Diseases AutoRIF ARCHS4 Predictions

Set type: genes associated with a disease
Resource: https://amp.pharm.mssm.edu/geneshot/

Genes (200):
ABCD1, ABHD12, ABR, ACP2, ACP5, AGAP3, AMDHD2, AMPD3, ANAPC2, ANXA11, AP1B1, AP5B1, AP5Z1, APH1A, APOE, ARAP1, ARHGAP31, ARHGEF10L, ARHGEF11, ARHGEF2, ARL8A, ASAH1, ATP6AP1, BCL3, C1QA,
C1QC, C3AR1, CAPG, CAPNS1, CAPZB, CCR1, CCR5, CD14, CD163, CD4, CD68, CD81, CEBPB, CENPB, CHMP4B, CLCN7, CLPTM1, CMKLR1, CREG1, CSF1R, CST3, CTSA, CTSB, CTSD, CTSL,
CTSZ, CYFIP1, CYP27A1, DNM2, DPP7, EHBP1L1, EHD1, EMILIN2, ENG, FAM20C, FCGRT, FLII, FOLR2, FPR3, FTH1, FTL, FUCA1, FURIN, GAA, GAK, GBA1, GM2A, GNAI2, GNB2, GNS,
GPR84, GPX1, GRAMD4, GRINA, GRN, HEXB, HMOX1, HS1BP3, ICAM1, IFI30, IFNGR2, INF2, ISY1-RAB43, KIAA0930, LAMP1, LGALS9, LGMN, LHFPL2, LILRB2, LILRB4, MAFG, MAN2B1, MAPKAPK2, METRNL, MGAT1,
MINK1, MMP19, MMP9, MYO9B, NAGLU, NAPA, NINJ1, NPC2, NPL, NR1H3, NUCB1, OGFR, OSCAR, OSGIN1, PACSIN2, PDXK, PFKFB3, PI4K2A, PIK3R5, PILRA, PIP5K1C, PKD2L1, PLA2G7, PLAUR, PLD3,
PLEKHM2, PLEKHO2, PLXNB2, PLXND1, PNPLA6, PPARD, PPP1R12C, PPP1R9B, PSAP, RAB20, RAB35, RAB5C, RAB7B, RAPGEF1, RASSF4, RNASE1, RNH1, RP11-295K3.1, RXRA, SBNO2, SDF4, SIGLEC1, SIGLEC9, SIRPA, SLC15A3,
SLC16A3, SLC38A10, SLC49A3, SLC66A2, SLCO2B1, SPHK1, SPSB1, SQOR, SQSTM1, SRC, STAB1, STK40, TAOK2, TBC1D2, TBC1D9B, TCIRG1, TFE3, TGOLN2, TICAM1, TLN1, TMBIM1, TMEM127, TMEM259, TMEM51, TMEM63B,
TNFRSF14, TNFRSF1B, TNFSF13, TNIP1, TNS3, TOLLIP, TOM1, TPCN1, TPP1, TREM2, TRPM2, TSPAN4, TTYH3, TYMP, TYROBP, UNC93B1, USF2, VAC14, VSIG4, WBP2, WDR1, WDR81, ZDHHC5, ZNF710, ZYX
